Gene set: N-glycan Antennae Elongation In medial/trans-Golgi R-HSA-975576
Species: Homo sapiens
Database: Enrichr library Reactome 2022
Set type: genes taking part in a curated pathway
Resource: https://reactome.org/download-data

Genes (26):
- B4GALT1 (beta-1,4-galactosyltransferase 1)
- B4GALT2 (beta-1,4-galactosyltransferase 2)
- B4GALT3 (beta-1,4-galactosyltransferase 3)
- B4GALT4 (beta-1,4-galactosyltransferase 4)
- B4GALT5 (beta-1,4-galactosyltransferase 5)
- B4GALT6 (beta-1,4-galactosyltransferase 6)
- CHGA (chromogranin A)
- CHST10 (carbohydrate sulfotransferase 10)
- CHST8 (carbohydrate sulfotransferase 8)
- FUCA1 (alpha-L-fucosidase 1)
- FUT3 (fucosyltransferase 3 (Lewis blood group))
- FUT8 (fucosyltransferase 8)
- LHB (luteinizing hormone subunit beta)
- MAN2A1 (mannosidase alpha class 2A member 1)
- MAN2A2 (mannosidase alpha class 2A member 2)
- MGAT4A (alpha-1,3-mannosyl-glycoprotein 4-beta-N-acetylglucosaminyltransferase A)
- MGAT4B (alpha-1,3-mannosyl-glycoprotein 4-beta-N-acetylglucosaminyltransferase B)
- MGAT4C (MGAT4 family member C)
- MGAT5 (alpha-1,6-mannosylglycoprotein 6-beta-N-acetylglucosaminyltransferase)
- MOGAT2 (monoacylglycerol O-acyltransferase 2)
- MOGAT3 (monoacylglycerol O-acyltransferase 3)
- ST3GAL4 (ST3 beta-galactoside alpha-2,3-sialyltransferase 4)
- ST6GAL1 (ST6 beta-galactoside alpha-2,6-sialyltransferase 1)
- ST8SIA2 (ST8 alpha-N-acetyl-neuraminide alpha-2,8-sialyltransferase 2)
- ST8SIA3 (ST8 alpha-N-acetyl-neuraminide alpha-2,8-sialyltransferase 3)
- ST8SIA6 (ST8 alpha-N-acetyl-neuraminide alpha-2,8-sialyltransferase 6)
